Organism: Homo sapiens
Source: Harmonizome dataset DisGeNET Gene-Disease Associations
Set type: disease
Association: gene-disease associations curated from genetic association studies
Measurement: genetic association by data aggregation from genome-wide association and other genetic association studies

Genes (45):
IL10, CBLB, SLC11A1, CLEC16A, STAT4, IL1B, IFNB1, HLA-DPB1, TNFAIP3, P2RX7, APOE, KIF1B, CLDN11, TYK2, IL7R, RBPJ, CD6, CASP1, HLA-DRA, IL12A, IL1RN, KCNJ10, TNFRSF1A, CNR1, HLA-DRB1,
VCAM1, IFNG, ICAM1, SELE, CD40, IRF8, IL17A, IL7, VDR, IL2RA, HLA-DQB1, MCAM, BCHE, GC, CD58, NLRP3, POMC, NECTIN2, PDCD1, TNFSF14

Set: Multiple Sclerosis, Acute Fulminating
Link: https://www.disgenet.org/browser/0/1/0/C0751324
